Organism: Mus musculus
Source: DoRothEA, low-confidence levels D and E
Confidence scale: A (highest, curated) to E (lowest, predicted from motifs or co-expression)

Confidence E, positive mode of regulation (220):
2510002D24Rik, 4933405L10Rik, 4933427D14Rik, Aamdc, Acbd4, Add1, Aip, Akt3, Alkbh1, Ampd3, Amz2, Anapc16, Anks3, Apbb1, Arhgap10, Arhgef17, Arhgef25, Arl3, Arl6ip4, Bivm, Brd3os, Cacnb1, Caml, Cbx7, Ccnb1ip1,
Cdadc1, Cdipt, Cdk9, Cdkn1b, Cep68, Cers5, Cfap36, Cln5, Clpb, Commd6, Copg1, Cramp1, Crtap, Crtc3, Cry2, Cryzl1, Csnk1e, Ctsb, Ctsf, Czib, Dcp1b, Dhcr7, Dipk1b, Dnajc18, Dph7,
Dtx3, Efemp2, Efhd1, Eid2b, Eif3f, Eif3g, Eif3h, Eif3l, Eif4enif1, Emd, Enkd1, Eno2, Epc1, Ercc5, Evc2, Ezh1, Fbxo31, Fbxw4, Fcgr2b, Fcgr3, Fkbp8, Flt3l, Fmc1, Fxyd1, Gon4l,
Gprasp1, Grik5, Gtf2ird2, H2aj, H2az2, Habp4, Hand2, Helq, Hid1, Hrc, Il11ra1, Il11ra2, Ilkap, Ing1, Inpp5a, Iscu, Kank2, Kat8, Klhdc1, Lama5, Lamb2, Lgi4, Lims2, Lrch1, Lrch2,
Maf1, Magi2, Maml1, Map3k3, Map7d3, Mast2, Mecp2, Mill1, Mill2, Mob2, Mrps21, Mutyh, Naca, Nacad, Negr1, Nek9, Nenf, Nfatc4, Ngdn, Npr2, Nr2f2, Nt5c3b, Numbl, P4hb, Parl,
Parp6, Pcbp4, Pcnp, Pde1a, Pfdn5, Phf1, Phf2, Piwil4, Pkd2, Plcg1, Pou6f1, Ppif, Ppp1r3f, Prkra, Prpf3, Prrt1, Rab11fip3, Radil, Rbm47, Rgs11, Rnf180, Rnf5, Rpl14, Rpl19, Rpl22,
Rpl29, Rpl37, Rpl4, Rps25, Rps27rt, Rragb, Rras, Sarnp, Scamp2, Scmh1, Sgf29, Slc25a38, Snrpn, Sobp, Sorbs3, Spata6, Spry2, Ssbp2, St6galnac6, Stmn4, Taf3, Tars3, Tcea2, Tceal1, Terf2ip,
Thap7, Thoc1, Thyn1, Timm9, Tmem240, Tmem50b, Tmem8b, Tmod2, Tnfsf12, Tns2, Tomm7, Trpc1, Trpv4, Tsc22d1, Tspyl2, Ttf1, Tubg2, Tulp3, Uimc1, Usp13, Uvrag, Vamp2, Vdac1, Vps72, Wnt6,
Xpa, Zbtb4, Zc3h10, Zcwpw1, Zfand1, Zfp2, Zfp251, Zfp28, Zfp358, Zfp438, Zfp637, Zfp647, Zfp7, Zfp763, Zfp9, Zkscan14, Zkscan17, Zrsr2-ps1, Zscan18, Zscan21

Transcription factor: Zfp994 (zinc finger protein 994)
